pick body
Homo sapiens, Harmonizome dataset COMPARTMENTS Text-mining Protein Localization Evidence Scores

Cellular inclusion composed of numerous tau fibrils arranged in a disorderly array. Tau protein is a major component, though Pick bodies also contain ubiquitin, alpha-synuclein, and apolipoprotein E. (Gene Ontology, GO_0097419)

Set type: cellular component
Association: protein-cellular component associations from automated text-mining of biomedical literature
Measurement: association by text-mining

Genes (47):
MAPT, TSPO, SLC30A6, RD3, PCSK1N, PHF1, TARDBP, GRN, OPTN, PRND, MSI1, UBA52, CSNK1D, PSEN1, DGKZ, UBQLN2, GSK3A, C9orf72, SCG2, FUS, CHMP2B, FIG4, SNCB, APOE, VCP,
APP, PLCB1, ADAMTS2, CHGA, PARK7, MAP4, DPYSL2, CD59, CHAT, HTT, MDK, WARS1, UBC, CHKA, GRK2, CA13, RPS27A, YWHAQ, UBB, MAP2, SST, ELANE
